GO term: negative regulation of UDP-N-acetylglucosamine biosynthetic process
Species: Mus musculus
Database: Gene Ontology annotations
Description: Any process that stops, prevents or reduces the frequency, rate or extent of the UDP-N-acetylglucosamine biosynthetic process.
Identifier: GO:0106279
Parent terms: is a negative regulation of biosynthetic process; is a negative regulation of phosphorus metabolic process; is a negative regulation of nucleobase-containing compound metabolic process; is a negative regulation of small molecule metabolic process; is a regulation of UDP-N-acetylglucosamine biosynthetic process
Regulates: negatively regulates UDP-N-acetylglucosamine biosynthetic process
Aspect: biological process
Evidence codes: IEA electronic annotation; IMP mutant phenotype; ISO sequence orthology

Genes annotated directly (1):
- Amdhd2 (amidohydrolase domain containing 2): involved in, IMP PMID:35229715; IEA; ISO
